Disease: nemaline myopathy 5B
Species: Rattus norvegicus
Database: Rat Genome Database disease ontology annotations
Description: A nemaline myopathy that has material basis in autosomal recessive inheritance of a homozygous or compound heterozygous mutation in the TNNT1 gene on chromosome 19q13, with childhood onset.
Identifier: DOID:0081374
Synonyms: NEM5B; NEMALINE MYOPATHY 5B, AUTOSOMAL RECESSIVE, CHILDHOOD-ONSET
Parent terms: is a autosomal recessive disease; is a nemaline myopathy 5
Evidence codes: ISO sequence orthology

Genes annotated directly (1):
- Tnnt1 (troponin T1, slow skeletal type): ISO from OMIM; ISO from ClinVar PMID:25741868
